# histone H3K9me2/3 reader activity

Organism: Xenopus tropicalis
Source: Gene Ontology annotations
Aspect: molecular function
Evidence codes: IBA biological aspect of ancestor

A histone reader that recognizes a histone H3 trimethylated at lysine 9. In some organisms, there is only H3K9me2, not H3K9me3, but this modification is recognized by homologous readers.

Genes annotated directly: enables, IBA (4):
ankfy1, cdyl, mphosph8, syngr2

Identifier: GO:0062072
Parent terms: is a histone H3 reader activity
